Organism: Homo sapiens
Source: DIANA-TarBase v9

Targets supported by HITS-CLIP (3):
- DYNC1H1 (dynein cytoplasmic 1 heavy chain 1)
- DCTN2 (dynactin subunit 2)
- ZNF629 (zinc finger protein 629)

Targets supported by PAR-CLIP (109):
ADAM10, ADNP, ANKRD40, ARF3, ASH1L, ATXN1, BAG4, BPNT2, BRWD1, CBX1, CCNG1, CFL2, CLCN3, CSNK1G1, CSNK1G3, CTCFL, CTNNA1, CUX1, DCP2, DLST, EIF3D, EIF3L, EIF4A2, ELAVL1, ELF1,
EMSY, EPDR1, FARP2, FBXO22, FMC1-LUC7L2, FOXN3, GTF2E2, H2BC9, HNRNPU, HSPBAP1, IMPA1, KLF3, KLHL11, KPNB1, LOC128125822, LRRC59, MAP3K7, MAP4K4, MARK2, MBIP, METTL14, MGA, MIER1, MKRN3, N4BP1,
NCOA3, NDUFA6, NDUFA9, NFE2L2, NIPBL, NMNAT1, OBI1, PARD6B, PCCB, PELI1, PHF21A, PITPNB, PLAA, PLAGL2, PLK1, POLR1F, PPCS, PPTC7, PSMA5, PSMD8, PYCR2, RAB35, RBL2, RBMS1, RC3H2,
REV3L, RNF103, ROGDI, RTF1, SCAI, SCRN3, SERINC1, SH3BGRL2, SKP2, SLAMF7, SLC9A9, SMARCA2, SNX3, SOCS5, SOCS6, SPRED1, THOC2, TIGAR, TIMM17A, TNRC6A, TNRC6B, TOB1, TP53INP1, TRIB1, U2AF2,
UBE2Z, VAMP3, VEZF1, WDFY2, WDR33, ZBED6, ZCCHC3, ZNF280D, ZNF85

Targets supported by qCLASH (1):
FN1

microRNA: hsa-miR-6500-3p
